IL1VL
Caenorhabditis elegans, Alliance of Genome Resources curated wild-type expression

Inner labial neuron

Identifier: WBbt:0004549
Parent terms: is a IL1 neuron; is a head neuron; part of IL sensillum ventral left; part of anterior ganglion (post)

Genes expressed here (55):
- acc-2 (Acetylcholine-gated chloride channel subunit acc-2): (Nematoda Life Stage, in situ reporter) PMID:33378642
- ceh-58 (Homeobox domain-containing protein): (L4 larva Ce, expression assay) PMID:32814896
- nfyb-1 (Nuclear transcription factor Y subunit nfyb-1): (Nematoda Life Stage, in situ reporter) PMID:36330709
- nlp-11 (Neuropeptide-like peptide 11): (Nematoda Life Stage, in situ reporter) PMID:11717458
- lys-1 (Lysozyme-like protein 1): (Nematoda Life Stage, in situ reporter) PMID:12176330
- nlp-6 (Neuropeptide-Like Protein): (Nematoda Life Stage, in situ reporter) PMID:11717458
- exc-7 (RRM domain-containing protein): (newly molted young adult hermaphrodite Ce, expression assay) PMID:32550450
- egl-4 (cGMP-dependent protein kinase;cGMP-dependent protein kinase egl-4): (Nematoda Life Stage, in situ reporter) PMID:12495624
- ceh-44 (Homeobox protein cut-like ceh-44): (L4 larva Ce, expression assay) PMID:32814896
- top-1 (DNA topoisomerase 1): (Nematoda Life Stage, in situ reporter) PMID:22452997
- agr-1 (Agrin): (Nematoda Life Stage, in situ reporter) PMID:17710131
- ceh-18 (Homeobox protein ceh-18;POU domain protein): (L4 larva Ce, in situ reporter) PMID:32814896
- nfya-1 (Nuclear transcription factor Y subunit nfya-1): (adult Ce, in situ reporter) PMID:36330709; (larva Ce, in situ reporter) PMID:36330709
- ceh-32 (Homeobox protein ceh-32): (L4 larva Ce, expression assay) PMID:32814896
- arrd-4 (Arrestin C-terminal-like domain-containing protein): (Nematoda Life Stage, in situ reporter) PMID:33378642
- deg-3 (Acetylcholine receptor subunit alpha-type deg-3): (Nematoda Life Stage, in situ reporter) PMID:7718248
- ceh-43 (Homeobox domain-containing protein;Homeobox protein ceh-43): (L4 larva Ce, in situ reporter) PMID:32814896
- ceh-30 (Homeobox protein ceh-30): (L4 larva Ce, in situ reporter) PMID:32814896
- elp-1 (Echinoderm microtubule-associated protein-like elp-1;HELP domain-containing protein): (Nematoda Life Stage, in situ reporter) PMID:19014691
- ceh-88 (Homeobox domain-containing protein): (L4 larva Ce, in situ reporter) PMID:32814896
- aqp-6 (Aquaporin): (Nematoda Life Stage, in situ reporter) PMID:17229810
- nmgp-1 (Neuronal Membrane GlycoProtein): (adult hermaphrodite Ce, in situ reporter) PMID:34816431
- eat-4 (Major facilitator superfamily (MFS) profile domain-containing protein;putative vesicular glutamate transporter eat-4): (Nematoda Life Stage, in situ reporter) PMID:36330709; (Nematoda Life Stage, in situ reporter) PMID:24243022; 1 more
- unc-9 (Innexin;Innexin unc-9): (Nematoda Life Stage, in situ reporter) PMID:19621339
- mapk-15 (Mitogen-activated protein kinase 15): (Nematoda Life Stage, in situ reporter) PMID:28745435
- lgc-55 (Ligand-Gated ion Channel): (Nematoda Life Stage, in situ reporter) PMID:19477154
- unc-8 (Degenerin unc-8): (Nematoda Life Stage, in situ reporter) PMID:36330709
- inx-12 (Innexin-12): (Nematoda Life Stage, in situ reporter) PMID:19621339
- che-2 (WD_REPEATS_REGION domain-containing protein): (Nematoda Life Stage, in situ reporter) PMID:10518500
- ceh-38 (Homeobox protein ceh-38;One cut domain family member): (L4 larva Ce, in situ reporter) PMID:32814896
- zfh-2 (Zinc Finger and Homeobox;Zinc finger homeobox protein 4;Zinc finger protein): (L4 larva Ce, expression assay) PMID:32814896
- daf-9 (3-ketosteroid oxygenase;Cytochrome P450): (Nematoda Life Stage, in situ reporter) PMID:11740945
- ceh-21 (Homeobox protein ceh-21): (L4 larva Ce, in situ reporter) PMID:32814896
- osm-6 (Intraflagellar transport protein 52 C-terminal domain-containing protein): (Nematoda Life Stage, in situ reporter) PMID:9475731
- daf-1 (Cell surface receptor daf-1): (Nematoda Life Stage, in situ reporter) PMID:10887089
- eat-20 (Abnormal pharyngeal pumping eat-20): (Nematoda Life Stage, in situ reporter) PMID:10655217
- ceh-82 (Homeobox domain-containing protein): (L4 larva Ce, in situ reporter) PMID:32814896
- ceh-74 (Homeobox domain-containing protein): (L4 larva Ce, in situ reporter) PMID:32814896
- egl-43 (Zinc finger protein egl-43): (Nematoda Life Stage, immunohistochemistry) PMID:10049362
- ceh-41 (Homeobox domain-containing protein): (L4 larva Ce, in situ reporter) PMID:32814896
- sox-2 (HMG box domain-containing protein;Transcription factor sox-2): (Nematoda Life Stage, RNA in situ) PMID:26153233; (Nematoda Life Stage, in situ reporter) PMID:26341465
- ceh-39 (Homeobox protein ceh-39): (L4 larva Ce, in situ reporter) PMID:32814896
- deg-1 (Degenerin deg-1): (Nematoda Life Stage, in situ reporter) PMID:8994058
- lin-41 (Protein lin-41): (Nematoda Life Stage, expression assay) PMID:35622497
- ceh-100 (Homeobox domain-containing protein): (L4 larva Ce, expression assay) PMID:32814896
- trpa-1 (Ion transport domain-containing protein;Transient receptor potential cation channel subfamily A member 1 homolog): (Nematoda Life Stage, in situ reporter) PMID:17450139
- unc-7 (Innexin;Innexin unc-7): (Nematoda Life Stage, in situ reporter) PMID:19621339
- ttll-11 (Tubulin polyglutamylase ttll-11): (Nematoda Life Stage, in situ reporter) PMID:29129530
- ref-2 (Zinc finger transcription factor ref-2): (adult Ce, in situ reporter) PMID:28972122; (larva Ce, in situ reporter) PMID:28972122
- pnc-1 (nicotinamidase): (Nematoda Life Stage, in situ reporter) PMID:24753121
- srab-12 (Serpentine Receptor, class AB (class A-like)): (Nematoda Life Stage, in situ reporter) PMID:15618405
- flp-3 (TPLGTMRF-amide): (Nematoda Life Stage, in situ reporter) PMID:34465863; (Nematoda Life Stage, in situ reporter) PMID:33378642; 3 more
- tcl-2 (T-cell defective protein 2): (Nematoda Life Stage, in situ reporter) PMID:12679102
- trp-4 (Ion transport domain-containing protein): (Nematoda Life Stage, in situ reporter) PMID:33378642
- ceh-48 (One cut domain family member): (L4 larva Ce, in situ reporter) PMID:32814896
